Disease: autosomal recessive nonsyndromic deafness 44
Species: Caenorhabditis elegans
Database: Alliance of Genome Resources disease annotations
Description: An autosomal recessive nonsyndromic deafness that has material basis in mutation in the ADCY1 gene on chromosome 7p12.
Identifier: DOID:0110501
Synonyms: ADCY1-RELATED CONDITION; autosomal recessive deafness 44; AUTOSOMAL RECESSIVE NONSYNDROMIC HEARING LOSS 44; DFNB44
Parent terms: is a autosomal recessive nonsyndromic deafness
Evidence codes: IEA electronic annotation

Associated genes (1):
- acy-4 (adenylate cyclase): implicated via orthology, IEA based on ADCY1 (Hsa)
